Organism: Mus musculus
Source: Alliance of Genome Resources curated wild-type expression
Aspect: anatomical structure

Genes expressed here (15):
- Chrna7 (cholinergic receptor, nicotinic, alpha polypeptide 7): (TS19, knock-in reporter) PMID:22666322
- Lgr6 (leucine-rich repeat-containing G protein-coupled receptor 6): (TS19, RNA in situ) PMID:24616052
- Mir205 (microRNA 205): (TS20, RNA in situ) PMID:22753148
- Mir363 (microRNA 363): (TS20, RNA in situ) PMID:22753148
- Msx1 (msh homeobox 1): (TS20, RNA in situ) PMID:20123092
- Ptch1 (patched 1): (TS19, RNA in situ) PMID:10340755
- Rspo1 (R-spondin 1): (TS19, RNA in situ) PMID:24616052
- Shh (sonic hedgehog signaling molecule): (TS19, RNA in situ) PMID:10340755; (TS20, RNA in situ) PMID:20123092
- Smad2 (SMAD family member 2): (TS20, immunohistochemistry) PMID:18572160
- Tfap2a (transcription factor AP-2, alpha): (TS20, RNA in situ) PMID:33460639
- Tfap2b (transcription factor AP-2 beta): (TS20, RNA in situ) PMID:33460639
- Tgfbr1 (transforming growth factor, beta receptor I): (TS19, immunohistochemistry) PMID:9879710; (TS20, immunohistochemistry) PMID:9879710
- Tgfbr2 (transforming growth factor, beta receptor II): (TS19, immunohistochemistry) PMID:9879710; (TS20, immunohistochemistry) PMID:9879710
- Wif1 (Wnt inhibitory factor 1): (TS20, immunohistochemistry) PMID:25893927; (TS20, RNA in situ) PMID:25893927
- Wnt10a (WNT family member 10A): (TS20, RNA in situ) PMID:38274045

Further genes annotated to more specific terms (78):
Has3 Tfap2c Foxi3 Pitx1 Nkx2-3 Bmp4 Pitx3 Lgr4 Lef1 Ccn2 Ano3 Kdf1 Pgk1 Ccnd2 Pltp Mmp3 Cpne7 Sox2 Hr Sostdc1 Set Bmpr2 Wnt10b Bmp2 Sox6
Trp63 Ctsd Itpr3 Gli1 Fermt1 Pkp1 Btrc Rarres2 Bmp7 Ihh Sox14 Irx1 Cbln1 Rab23 Dusp10 Frg1 Fgf8 Rapgef5 Chrd Mki67 Homer1 Fgf20 Wtap Cfl1 Edar
Homer2 Cdk4 Mmp9 Ascl5 Dgkq Homer3 Ctnnb1 Sox4 Lmna Scube3 Hmga2 Sox11 Eda Timp3 Enpp2 Pitx2 Bcl11b Mt1 Perp Apcdd1 Krt6a Tbx1 Grem1 Krt8 Runx1
Sox13 Sox9 Mkln1

Structure: jaw primordium epithelium
Identifier: EMAPA:36738
Parent terms: is a oral region epithelium; part of jaw primordium
Child terms with annotated genes: dental placode (84)
